ZNF426 (zinc finger protein 426)
Homo sapiens, ChEA3 tissue library, hematopoietic

Content: genes co-expressed with the factor in samples of this tissue

Co-expressed genes (300):
AKAP5, CH17-39B16.1, AF003529.2, SEM1P1, FABP5P14, RPL29P14, GTF2IP7, HCAR1, SCN3B, MS4A10, CA5B, PLXDC1, ZNF383, ZNF480, OOEP, TRAJ40, RP11-730A19.5, PEX11A, CCDC122, SHANK2, GOLGA5, LINC00933, ZCWPW2, ZNF26, TACC2,
ASZ1, EPHA10, NSUN6, FBLIM1, CNN1, NUDT19P4, ZNF490, RP11-12A20.11, RP11-65B23.3, PTTG2, RIMS1, FUT6, RPS3AP17, TIGD1, SCO1, BCRP6, RABL2B, SACK1F, CYB5A, RP11-286N22.8, LRRC71, RANP3, NPFFR1, FANCC, VN2R17P,
RP4-630C24.1, GPR3, HSPD1P10, OR5BC1P, PRB1, MARVELD3, RPL17P46, RHBDL2, AL360294.1, GHR, UPK1B, OR52B5P, CHST6, ARHGEF28, SSTR2, MYO18A, ZNF584, SEC63P1, LARGE1, CSTPP1, POU5F2, INO80C, RP11-467M13.3, EIF3EP2, MAS1,
RP11-12A20.12, MOCS3, AL590762.11, GTF2H2B, MOG, OR4A9P, NMRK2, AARD, RP11-47G4.1, RP11-424I3.1, CTD-3020H12.3, RP11-983C2.1, RP11-529P9.1, RP11-762H8.2, TMEM68, HAMP, CTD-2144E22.11, ZNF382, RP1-85D24.4, IL25, AC011043.1, RP11-358N4.5, RP11-529A4.9, AC005176.3, AL050303.11,
OR7E97P, PHB2P1, PDCD6IPP2, TSEN15P1, PDE4C, OR4D6, RP11-646E18.3, ACTR3BP5, UBTFL2, HPRT1P3, PGBD4P2, CTA-85E5.7, RP11-164A6.1, MRPL11, F11, TRAV11, RIMS2, AK4P6, MKRN6P, COMMD4, CKBP1, IFNL4P1, YWHAQP5, SLC36A3, SAA2,
OR11H6, NDUFB5, PPP1R26P2, RP11-1016B18.1, AS3MT, AC124312.1, SNX33P1, SLCO1B1, MTND5P33, LRRC74BNL, SNURFL, SLC25A16, RP3-407E4.3, SPRED3, SSU72L2, MINAR2, SLC22A2, SLC30A4, TSLIG3C, IZUMO2, BCRP5, AC016908.1, MGAT4C, CA5A, TSPAN10,
SLC29A4, RPL29P2, FBXO27, IGHVII-23-1, ATCAY, OR11H5P, GTF2IRD1, OR4Q3, ZNF626, CLNK, FMO2, TYRO3, A1BG, FAM25G, RHBG, RP11-69H7.4, RP11-339A11.1, CFAP251, IFNL3, KDELR3, PKD1L2, SLC28A2, GRTP1, AP4S1, RAD9B,
CLEC4GP1, MTND1P30, KRT18P11, DBIL5P, P4HA3, ASPA, PLPP2, AP002962.1, ADAMTS4, TRIM60, ZIM3, ASAP3, DENND2A, FAM166AP6, RP11-91K8.4, PROSER3, CAPS, FUT2, HMGB3P7, SYTL2, MAS1LP2, Z97634.3, KCNE4, BNIP3P28, SLC25A26,
SULT2A1, LINC03042, ZNF880, DSG3, MAEL, CYP2B7P, AL022345.7, CFAP221, RP11-640M9.4, ITIH5, BCAS3, RP11-1348G14.1, FITM2, ZNF500, MOGAT3, MTATP6P17, DDX56, CTRC, BNIP3P4, SCTR, RASEF, C2orf80, ANKS3, RP5-1136G13.1, FGF13,
REXO1L1P, RP11-109E12.4, RP11-111M22.2, ZPR1P1, PCDHB1, RP11-692E14.1, ANKS1B, SLC35E3, RP1-69B13.2, CCDC90B, FAM153B, PCDHA10, RP11-510P12.1, TLCD2, CTB-147N14.7, AC009947.2, RP11-153F5.2, AC137527.2, RP11-530I17.2, SIGLEC11, AGPAT5P1, CACNA1A, RP5-1193P9.2, AC006335.10, LCLAT1,
IGHVII-62-1, RP11-17E15.1, RP11-529J17.5, CCDC198, FXYD6P3, RP11-627K11.5, AC087651.1, TSPY21P, AC005042.1, AC006499.9, AC007322.5, AC008622.1, AC008641.1, AC011380.1, AC012363.1, AC016734.1, AC018902.1, AC022210.1, AC026449.1, AC055866.1, AC069499.1, AC073130.2, AC091304.1, AC098784.1, AC104581.1,
AC105009.1, AC126407.1, AL049872.1, AL138751.1, AL158839.1, AL356135.1, AP001888.1, CR759815.1, CR847794.1, CT476828.15, CT476828.7, CT476828.8, CTD-2031P19.4, GU182354.5, GU182358.3, HCG19P, IGHD1-1, IGHD1-14, IGHD1-20, IGHD1-26, IGHD1-7, IGHD1OR15-1A, IGHD1OR15-1B, IGHD2-21, IGHD4-11
